microRNA set: prostate gland growth
Species: Homo sapiens
Database: miEAA, miRPathDB GO Biological process mature

microRNAs (15):
- hsa-miR-144-3p
- hsa-miR-145-5p
- hsa-miR-200a-5p
- hsa-miR-205-5p
- hsa-miR-206
- hsa-miR-22-3p
- hsa-miR-26a-5p
- hsa-miR-29a-3p
- hsa-miR-29b-3p
- hsa-miR-29c-3p
- hsa-miR-548ac
- hsa-miR-548bb-3p
- hsa-miR-548d-3p
- hsa-miR-548h-3p
- hsa-miR-548z
